GO term: transcription initiation-coupled chromatin remodeling
Species: Schizosaccharomyces pombe
Database: Gene Ontology annotations
Description: An epigenetic mechanism of regulation of gene expression that involves chromatin remodeling to capacitate gene expression by either modifying the chromatin fiber, the nucleosomal histones, or the DNA.
Identifier: GO:0045815
Synonyms: chromatin-mediated maintenance of transcription; epigenetic maintenance of chromatin in transcription-competent conformation; maintenance of chromatin in transcription-competent conformation; transciptional initiation-coupled chromatin remodeling; transcription initiation coupled chromatin remodeling; transcription initiation coupled chromatin remodelling
Parent terms: is a positive regulation of gene expression, epigenetic; part of transcription initiation at RNA polymerase II promoter
Aspect: biological process
Evidence codes: EXP inferred from experiment; IBA biological aspect of ancestor; IC inferred by curator; IEA electronic annotation; IMP mutant phenotype; ISS sequence or structural similarity; TAS traceable author statement

Genes annotated directly (20):
- abo1 (ATPase histone chaperone Abo1): involved in, EXP PMID:34580178; IBA
- abo2 (ATPase histone chaperone): involved in, IBA
- arp8 (Ino80 complex subunit Arp8): involved in, EXP PMID:19933844
- asf1 (histone H3-H4 chaperone Asf1): involved in, EXP PMID:21211723
- ash2 (Set1C complex and Lid2 complex subunit Ash2-trithorax family): involved in, IC PMID:12488447
- gcn5 (SAGA complex histone acetyltransferase catalytic subunit Gcn5): involved in, IMP (happens during cellular response to glucose starvation) PMID:28674280
- hrp1 (CENP-A chaperone, CHD family Hrp1): involved in, EXP PMID:17510629; IEA
- hrp3 (CHD family chromatin remodeller Hrp3): involved in, EXP PMID:17510629; IMP (happens during cellular response to glucose starvation) PMID:28674280; IMP PMID:37956308; IEA
- iec1 (Ino80 complex subunit Iec1): involved in, EXP PMID:19933844
- ies2 (Ino80 complex subunit Ies2): involved in, EXP PMID:19933844
- ies6 (Ino80 complex subunit Les6): involved in, EXP PMID:19933844
- mug165 (protein mug165): involved in, IMP PMID:25002536
- nap1 (histone H2A-H2B chaperone Nap1): involved in, EXP PMID:17510629
- nts1 (protein Nts1): involved in, IMP PMID:25002536
- png3 (protein Png3): involved in, IMP PMID:25002536
- shg1 (Set1C complex subunit Shg1): involved in, IC PMID:12488447
- snf22 (SWI/SNF ATP-dependent chromatin remodeler Snf22): involved in, IMP (happens during cellular response to glucose starvation) PMID:28674280; IMP PMID:37956308
- spt8 (SAGA complex subunit Spt8): involved in, TAS PMID:19056896
- swd3 (Set1C complex WD repeat protein Swd3): involved in, IBA
- swr1 (Swr1 complex histone chaperone module subunit, SNF2 family ATP-dependent chromatin remodeller Swr1): involved in, IC; ISS

Genes annotated directly: involved in, IC (65):
arp42 snf5 ubp8 rsc4 sgf73 rsc58 hfi1 cph2 taf12 nht1 arp9 sgf11 msc1 arp5 sol1 pst2 ngg1 swd2 swc3 alp13 taf9 sfh1 spt20 sgf29 ies4
iec3 rsc1 arp6 cph1 tfg3 sds3 ssr4 clr6 prw1 swc4 spf1 dep1 snf30 hap2 sus1 rsc9 yaf9 cti6 vps71 taf5 spt7 iec5 swc5 set1 tra1
alp5 swc2 snf59 sdc1 act1 swd1 taf6 rsc7 ssr3 bdf1 rxt3 taf10 ino80 spt3 rxt2

Genes annotated directly: involved in, IC; IEA (8):
- pst1 (Clr6 I prime and Rpd3L histone deacetylase complex subunit Pst1)
- pst3 (SIN3 family co-repressor, Clr6 and Rpd3L histone deacetylase complex subunit Pst3)
- ada2 (SAGA complex subunit Ada2)
- laf2 (Clr6-associated factor 2 Laf2)
- laf1 (clr6 L-associated factor 1 Laf1)
- snf21 (RSC-type complex ATPase Snf21)
- ssr2 (SWI/SNF and RSC complex subunit Ssr2)
- ssr1 (SWI/SNF and RSC complex subunit Ssr1)
